# horizontal myoseptum

Organism: Danio rerio
Source: FishEnrichr library Phenotype GeneRIF Predicted zscore
Set type: genes predicted for the term from their co-expression with genes already linked to it

Genes (71):
- ism1 (isthmin 1)
- creb3l2 (cAMP responsive element binding protein 3 like 2)
- fbn3 (fibrillin 3)
- ryk (receptor like tyrosine kinase)
- arf1 (ARF GTPase 1)
- vclb (vinculin b)
- hoxd4a (homeobox D4a)
- pard6gb (par-6 family cell polarity regulator gamma b)
- ptch2 (patched 2)
- krt8 (keratin 8)
- cemip2 (cell migration inducing hyaluronidase 2)
- sfrp2 (secreted frizzled-related protein 2)
- frem1b (Fras1 related extracellular matrix 1b)
- myo1cb (myosin Ic, paralog b)
- cnn2 (calponin 2)
- foxc1b (forkhead box C1b)
- plod1a (procollagen-lysine, 2-oxoglutarate 5-dioxygenase 1a)
- col18a1a (collagen type XVIII alpha 1 chain a)
- lama5 (laminin subunit alpha 5)
- ackr3b (atypical chemokine receptor 3b)
- foxc1a (forkhead box C1a)
- notch3 (notch receptor 3)
- dusp6 (dual specificity phosphatase 6)
- dlc (deltaC)
- fzd2 (frizzled class receptor 2)
- ctnna1 (catenin alpha 1)
- boc (BOC cell adhesion associated, oncogene regulated)
- cxcl12b (C-X-C motif chemokine ligand 12b)
- mdka (midkine a)
- plxnb2a.1 (plexin b2a, tandem duplicate 1)
- fzd7a (frizzled class receptor 7a)
- nrarpa (NOTCH regulated ankyrin repeat protein a)
- mmp14a (matrix metallopeptidase 14a (membrane-inserted))
- rab11a (RAB11a, member RAS oncogene family)
- stab2 (stabilin 2)
- pdgfra (platelet-derived growth factor receptor, alpha polypeptide)
- net1 (neuroepithelial cell transforming 1)
- gas6 (growth arrest specific 6)
- pkd2 (polycystic kidney disease 2)
- ednraa (endothelin receptor type Aa)
- yap1 (Yes1 associated transcriptional regulator)
- ehd1b (EH domain containing 1b)
- hapln1a (hyaluronan and proteoglycan link protein 1a)
- dld (deltaD)
- erbb2 (erb-b2 receptor tyrosine kinase 2)
- gli2a (GLI family zinc finger 2a)
- znf503 (zinc finger protein 503)
- angptl2b (angiopoietin like 2b)
- sulf1 (sulfatase 1)
- amotl2a (angiomotin like 2a)
- akt2 (AKT serine/threonine kinase 2)
- gpc4 (glypican 4)
- efemp2a (EGF-like fibulin extracellular matrix protein 2a)
- wls (Wnt ligand secretion mediator)
- ajuba (ajuba LIM protein)
- pdgfrb (platelet-derived growth factor receptor, beta polypeptide)
- lamb1a (laminin subunit beta 1a)
- mmp2 (matrix metallopeptidase 2)
- lfng (LFNG O-fucosylpeptide 3-beta-N-acetylglucosaminyltransferase)
- dlx3b (distal-less homeobox 3b)
- smo (smoothened, frizzled class receptor)
- wnt5b (wingless-type MMTV integration site family, member 5b)
- fn1a (fibronectin 1a)
- col1a1b (collagen, type I, alpha 1b)
- cdon (cell adhesion associated, oncogene regulated)
- jam3b (junctional adhesion molecule 3b)
- smad1 (SMAD family member 1)
- fgfr1a (fibroblast growth factor receptor 1a)
- mmp14b (matrix metallopeptidase 14b (membrane-inserted))
- ephb4b (eph receptor B4b)
- rock2a (rho-associated, coiled-coil containing protein kinase 2a)
